# Atrial Septal Defect with Atrioventricular Conduction Defects

Organism: Rattus norvegicus
Source: Rat Genome Database disease ontology annotations
Evidence codes: ISO sequence orthology

Genes annotated directly (1):
- Nkx2-5 (NK2 homeobox 5): ISO from ClinVar PMID:10587520

Identifier: DOID:9006886
Synonyms: ASD with Atrioventricular Conduction Defects
Parent terms: is a atrial heart septal defect; is a Heart Block
Child terms with annotated genes: atrial heart septal defect 7 (1)
